GO term: oxaloacetate transport
Species: Macaca mulatta
Database: Gene Ontology annotations
Description: The directed movement of oxaloacetate, the anion of oxobutanedioic acid, into, out of or within a cell, or between cells, by means of some agent such as a transporter or pore.
Identifier: GO:0015729
Parent terms: is a C4-dicarboxylate transport
Child terms with annotated genes: oxaloacetate(2-) transmembrane transport (1)
Aspect: biological process
Evidence codes: IBA biological aspect of ancestor; IEA electronic annotation

Genes annotated directly (2):
- SLC25A10 (solute carrier family 25 member 10): involved in, IBA
- SLC13A5 (solute carrier family 13 member 5): involved in, IEA; IBA
